Organism: Drosophila melanogaster
Source: TransmiR v3, ChIP-seq

Level 1: binding at a predicted promoter (26):
- dme-bantam
- dme-mir-1000
- dme-mir-10404
- dme-mir-2281
- dme-mir-2282
- dme-mir-2493
- dme-mir-263a
- dme-mir-275
- dme-mir-2a-1
- dme-mir-2a-2
- dme-mir-2b-1
- dme-mir-2b-2
- dme-mir-305
- dme-mir-315
- dme-mir-317
- dme-mir-31b
- dme-mir-4915
- dme-mir-4943
- dme-mir-4944
- dme-mir-4951
- dme-mir-4960
- dme-mir-4969
- dme-mir-4972
- dme-mir-4978
- dme-mir-8
- dme-mir-999

Transcription factor: ab (abrupt)
